Gene set: gins complex
Species: Homo sapiens
Database: Harmonizome dataset COMPARTMENTS Text-mining Protein Localization Evidence Scores
Description: A heterotetrameric protein complex that associates with replication origins, where it is required for the initiation of DNA replication, and with replication forks. (Gene Ontology, GO_0000811)
Set type: cellular component
Association: protein-cellular component associations from automated text-mining of biomedical literature
Measurement: association by text-mining

Genes (53):
- CDC45 (cell division cycle 45)
- GINS4 (GINS complex subunit 4)
- CASK (calcium/calmodulin dependent serine protein kinase)
- MCM7 (minichromosome maintenance complex component 7)
- MCM2 (minichromosome maintenance complex component 2)
- WDHD1 (WD repeat and HMG-box DNA binding protein 1)
- MCM10 (minichromosome maintenance 10 replication initiation factor)
- BOLL (boule RNA binding protein)
- TICRR (TOPBP1 interacting checkpoint and replication regulator)
- MMUT (methylmalonyl-CoA mutase)
- CDT1 (chromatin licensing and DNA replication factor 1)
- GINS2 (GINS complex subunit 2)
- TOPBP1 (DNA topoisomerase II binding protein 1)
- MCM4 (minichromosome maintenance complex component 4)
- DHH (desert hedgehog signaling molecule)
- RECQL4 (RecQ like helicase 4)
- RNASEH2B (ribonuclease H2 subunit B)
- PCNA (proliferating cell nuclear antigen)
- CDC7 (cell division cycle 7)
- CDC6 (cell division cycle 6)
- TIPIN (TIMELESS interacting protein)
- DBF4 (DBF4-CDC7 kinase regulatory subunit)
- MCM5 (minichromosome maintenance complex component 5)
- DERA (deoxyribose-phosphate aldolase)
- SLC17A5 (solute carrier family 17 member 5)
- MCM6 (minichromosome maintenance complex component 6)
- LINS1 (lines homolog 1)
- NCOA4 (nuclear receptor coactivator 4)
- KLF11 (KLF transcription factor 11)
- UBIAD1 (UbiA prenyltransferase domain containing 1)
- DLX1 (distal-less homeobox 1)
- ZNF384 (zinc finger protein 384)
- ATAD5 (ATPase family AAA domain containing 5)
- NAA50 (N-alpha-acetyltransferase 50, NatE catalytic subunit)
- MRC1 (mannose receptor C-type 1)
- FANCF (FA complementation group F)
- RNASEH1 (ribonuclease H1)
- CAPN10 (calpain 10)
- CHEK1 (checkpoint kinase 1)
- MON1A (MON1 vesicular trafficking associated A)
- EPGN (epithelial mitogen)
- E2F1 (E2F transcription factor 1)
- NPLOC4 (NPL4 homolog, ubiquitin recognition factor)
- CLSPN (claspin)
- FANCI (FA complementation group I)
- TENT4A (terminal nucleotidyltransferase 4A)
- TIMELESS (timeless circadian regulator)
- PRIM1 (DNA primase subunit 1)
- CA6 (carbonic anhydrase 6)
- MUS81 (MUS81 structure-specific endonuclease subunit)
- MCM3 (minichromosome maintenance complex component 3)
- DNAH8 (dynein axonemal heavy chain 8)
- RPA2 (replication protein A2)
